Relations of Homo sapiens CR2 in curated interaction databases, through Pathway Commons

CR2 interacts with ANXA6 (BIND/BioGRID/HPRD) [PMID 1831222, 7753047]; C3 (BIND/IntAct/HPRD) [PMID 11387479, 11684127, 15713468, 17051160, 21527715]; CD19 (BioGRID/HPRD) [PMID 1383329, 1702139, 7690834, 9804823, 14688345]; CD81 (BioGRID/HPRD) [PMID 1383329, 7690834, 9597125]; CFB (HPRD) [PMID 17051160]; CFH (HPRD) [PMID 17051160]; CFP (HPRD) [PMID 17051160]; CR1 (BioGRID/HPRD) [PMID 1708808, 17051160]; DDX39A (BioGRID) [PMID 32393512]; FCER2 (BioGRID/HPRD) [PMID 7515913]; FHOD1 (HPRD) [PMID 15138285]; HNRNPU (BIND/HPRD) [PMID 7753047]; IFITM1 (BioGRID/HPRD) [PMID 1383329]; IFNA1 (BioGRID) [PMID 1849076]; IFNA13 (BioGRID) [PMID 1849076]; LGALS1 (BioGRID) [PMID 33961781]; MAX (BIND) [PMID 12808131]; MYC (BIND) [PMID 12808131]; NCOA1 (BioGRID) [PMID 11463834]; PRNP (BioGRID) [PMID 36543142]; TAF1 (BIND) [PMID 12808131]; TP53 (BIND/HPRD) [PMID 7753047].
CR2 is in a complex with CD19 (CORUM) [PMID 1702139].